Organism: Caenorhabditis elegans
Source: Gene Ontology annotations
Aspect: biological process
Evidence codes: IMP mutant phenotype

Genes annotated directly (1):
- npp-5 (Nuclear pore complex protein 5): involved in, IMP PMID:22238360

GO term: regulation of nucleus size
Any process that modulates the size of the nucleus.
Identifier: GO:0097298
Synonyms: regulation of nuclear size; regulation of nuclear volume
Parent terms: is a regulation of cellular component size
